Gene set: HCC1187
Species: Homo sapiens
Database: Harmonizome dataset GDSC Cell Line Gene Expression Profiles
Description: disease: primary ductal carcinoma (Cell Line Ontology, CLO_0003632)
Set type: cell line
Association: gene-cell line associations by differential expression of gene across cell lines
Measurement: gene expression by microarray

High expression (179):
ELN, BARX2, CCL19, POM121L9P, HSPA14, ODAM, HSF2BP, GUCY1A1, OPRPN, GTF2I, ETV7, DPT, RPP38, ETNPPL, SMAD1, CSN3, SS18, SULT1E1, TDRD12, VPS45, PDK3, SLC1A1, IL11RA, WHR1, ROR1,
SMAD7, MAGOH, LARP4B, LBP, ZNF250, INSL6, SYT12, CRYBA4, MRPS15, ELF5, NR1H3, PRPF18, TRAPPC3, NDC1, LIPG, GJA5, MMP12, UBE2L6, RIGI, PROM1, ZCCHC2, MRS2, IRX5, SAMHD1, CEP192,
FBLN5, HAUS7, ISYNA1, CHEK1, TLR7, MTERF3, ZNF202, MRPL34, ZNF117, SIX1, MRPL16, PLXNA2, VSIG4, DAPK2, TRIM5, EGR2, MCPH1, MAPK10, ACP2, ZNF273, SMCHD1, RRAGB, ATP5F1C, RPRD1A, BMPR1A,
CUL1, SLC15A2, CKAP5, ATRX, TMEFF1, CD14, SRPK1, SLC6A1, GDAP2, ZNF415, SMAD2, RARRES1, SAMD4B, ZNF16, SUSD4, CCL8, INPP5E, CLP1, LINC00869, ZNF7, ACSM3, IFI44, FAM234B, RFPL1S, SEPHS1,
BBOX1, GABRP, TLR2, SLC5A6, NDC80, CRISPLD2, NID2, PRUNE1, PIK3C2A, POU2F3, OPTN, ZNF93, IFNGR1, CAMK2B, SLIT3, BTN3A3, BTN2A1, TSPAN2, ZNF200, ZNF426, DEFB1, MGP, POLI, VPS72, FBLN1,
MBD1, SLC6A9, PPP3CC, TNFSF15, ZMIZ1, SMYD2, TARS2, PTPRF, MED17, LRP8, PDCD5, NPR3, GMDS, DNAJC9, RBM8A, MAPK14, ACTR6, FDPS, NOTCH3, NIPAL2, CYP1B1, LFNG, TLE1, PPIH, TRIM24,
KCNMB4, GNL2, GTF2H4, KBTBD4, NTAN1, MEX3C, GFRA1, RSAD2, ZNF675, PILRB, CDC73, CD82, MX1, DHCR7, ZSCAN16, RFXANK, EIF2B3, MOB3B, PPIF, RASSF9, ZNF750, SVIL, RSU1, USP14, IER3IP1,
THOC1, PLAA, GDE1, CDK8

Low expression (203):
PPP2R5E, MYO9A, RBM19, TTC31, BAHD1, INO80B, TTC12, AP1B1, PORCN, ZNF747, CTSZ, MCF2, BICD1, PRCP, ZNF335, UTS2, BCL2L1, ATG4B, ENTPD1, NSMCE2, APOL2, OS9, POLR2A, SLC14A1, NUDT4,
GPR3, ZNF516, BBS10, NRG1, CAMTA2, CAPZA1, ARPP19, IFNA14, COL4A1, ABCC4, DCTN1, DOCK6, ALDOB, PRKCQ, PREPL, PTPRH, SIGLEC6, RAE1, LOC157562, RASSF8, PFDN4, TIMM17B, DMAC2L, CSDE1, SNX6,
MGAT5, GNAI3, DCT, ADGRL1, CAPN6, SRBD1, TRPM2, NOL12, ZBTB40, HHAT, TMPRSS5, CEP290, CAPN9, ZNF365, SNAPC5, COIL, CLN5, ADCY9, CNNM2, TNFRSF4, MARCHF1, PKM, LILRP2, NOVA2, PFKFB3,
SLC24A1, E2F6, FOXD2, PLD1, PPCDC, ZMAT3, IFT27, BAP1, ACE, A4GNT, FLOT1, PRKCA, MAP1S, CENPO, CALCOCO1, TNS3, GNB5, CUEDC1, PCDHGB6, GLYAT, MAP2K5, COL17A1, DTWD1, FBXO41, ACAT1,
CPB1, HOXA10, CROT, OSBPL7, GDF11, HS2ST1, CHST7, MYF5, PLPPR2, CTDSP1, PCBP1, ISCU, NAGA, HCG4, PUM2, SMPD2, HTR1E, TTI1, PURA, MBP, MKS1, DMP1, ARL6IP4, SEMG2, DAZAP2,
FOXJ2, TLX3, TERF1, TNFRSF13B, TAS2R4, CUBN, BABAM2, ASL, CHMP6, IFT57, HTR1F, MINDY2, NKX2-2, KANK2, WDR77, KCNH6, CAPRIN2, PLEKHB2, SRSF6, RNF139, COX5B, POLR2D, SIM2, ZNF609, RFX2,
B4GALT6, HGS, DOK1, ADAMTSL3, AMDHD2, LCP2, ABCC9, WASHC5, SLC61A1, SPATA2, PTPRS, SGK1, TRIM68, MAPRE1, FDXR, YTHDC2, GPATCH3, PPM1G, SHPK, IGF1R, MFN2, ABCA8, ZFC3H1, GMFB, ATP6V1E1,
MAP3K12, NAGPA, CHRNE, VPS13C, MAFG, NHERF2, POLR2E, ZNF768, ZNF589, ELK1, CDK16, FKRP, NKG7, GMPPA, ARFRP1, TLE6, PRKAR1A, TESC, CPQ, CABP1, TTC1, FRMD1, FPR2, RAG1, LCP1,
MRPS18A, BNIP1, SYNE2
